Organism: Homo sapiens
Source: miEAA, NPInter mature

microRNAs (20):
- hsa-miR-1-3p
- hsa-miR-1272
- hsa-miR-1297
- hsa-miR-1305
- hsa-miR-1322
- hsa-miR-192-3p
- hsa-miR-206
- hsa-miR-215-5p
- hsa-miR-26a-2-3p
- hsa-miR-26b-3p
- hsa-miR-30e-3p
- hsa-miR-4307
- hsa-miR-433-3p
- hsa-miR-4465
- hsa-miR-493-3p
- hsa-miR-501-3p
- hsa-miR-511-5p
- hsa-miR-590-3p
- hsa-miR-599
- hsa-miR-613

microRNA set: SLC24A4
